polycystic kidney disease 6
Xenopus tropicalis, Alliance of Genome Resources disease annotations

An autosomal dominant polycystic kidney disease characterized by the development of multiple small renal cysts and progression to renal insufficiency or end-stage renal disease (ESRD) most often after the sixth decade that has material basis in heterozygous mutation in the DNAJB11 gene on chromosome 3q27.

Identifier: DOID:0060951
Synonyms: DNAJB11-RELATED CONDITION; PKD6; Polycystic Kidney Disease 6 with or without Polycystic Liver Disease
Parent terms: is a autosomal dominant polycystic kidney disease
Evidence codes: IEA electronic annotation

Associated genes (1):
- dnajb11 (DnaJ heat shock protein family (Hsp40) member B11): implicated via orthology, IEA based on DNAJB11 (Hsa)
